Organism: Rattus norvegicus
Source: miEAA, GO Annotations indirect mature

microRNAs (1):
- rno-miR-31a-5p

microRNA set: sinoatrial node cell development (GO:0060931)
